Recycling endosome
Homo sapiens, Enrichr library Jensen COMPARTMENTS

Set type: proteins located in a subcellular compartment
Resource: http://compartments.jensenlab.org/

Genes (131):
ABCG1, ACAP1, ACKR1, ACKR2, ACKR3, ACKR4, AMOTL2, AP1G1, AQP2, ARF6, ARFGEF2, ARHGAP44, ATG9A, ATP11A, ATP11B, ATP11C, ATP9A, AVL9, BOK, C1orf210, CFTR, CLIP3, COMMD1, DENND6A, DENND6B,
DYNC1I1, EEA1, EHD1, EHD2, EHD3, EHD4, ENTR1, FCHSD1, FCHSD2, FIG4, GPER1, GPR161, GRIA1, GRIP1, HFE, INPP5F, ITGB1, KCNK1, LAMP5, LDLRAP1, LMTK2, MICALL1, MICALL2, MLC1, NDRG1,
NISCH, OPTN, OR2A4, PACSIN2, PANK1, PHETA1, PHETA2, PLEKHB2, PLEKHJ1, RAB10, RAB11A, RAB11B, RAB11FIP1, RAB11FIP2, RAB11FIP3, RAB11FIP4, RAB11FIP5, RAB13, RAB14, RAB17, RAB29, RAB4A, RAB4B, RAB4BP, RAB8A,
RABEP1, RABGEF1, RAN, RAP2A, RAP2B, RAP2C, REP15, RFFL, RNF11, SCAMP2, SCAMP5, SGK3, SH3TC2, SLC11A2, SLC26A7, SLC31A1, SLC31A2, SLC39A4, SLC9A6, SLC9A7, SLC9A9, SNF8, SORL1, ST8SIA2, STX7,
STX8, SYT11, SYT5, TBC1D12, TBC1D14, TF, TFRC, TMEM230, TMUB1, TNF, TNIK, TUBA1A, TUBG1, TUBGCP4, UNC13D, USP6, UTS2R, VAMP3, VAMP8, VIPAS39, VPS16, VPS33B, VPS50, VPS51, VPS52,
VPS53, VTI1B, WASH4P, WASH6P, ZDHHC2, ZFYVE27
